# cysteine-type aminopeptidase activity

Organism: Xenopus tropicalis
Source: Gene Ontology annotations
Aspect: molecular function
Evidence codes: IEA electronic annotation

Catalysis of the hydrolysis of a single N-terminal amino acid residue from a polypeptide chain by a mechanism in which the sulfhydryl group of a cysteine residue at the active center acts as a nucleophile.

Genes annotated directly (1):
- blmh (bleomycin hydrolase): enables, IEA

Identifier: GO:0070005
Parent terms: is a aminopeptidase activity; is a cysteine-type exopeptidase activity
